# Ligand-receptor interactions

Organism: Homo sapiens
Source: miEAA, miRPathDB Reactome mature

microRNAs (1):
- hsa-miR-148a-5p
